# U2AF complex

Organism: Bos taurus
Source: Gene Ontology annotations
Aspect: cellular component
Evidence codes: IBA biological aspect of ancestor; IEA electronic annotation

A heterodimeric protein complex consisting of conserved large and small U2AF subunits that contributes to spliceosomal RNA splicing by binding to consensus sequences at the 3' splice site. U2AF is required to stabilize the association of the U2 snRNP with the branch point.

Genes annotated directly (5):
- ZRSR2 (zinc finger CCCH-type, RNA binding motif and serine/arginine rich 2): part of, IEA
- U2AF1L4 (U2 small nuclear RNA auxiliary factor 1 like 4): part of, IEA; IBA
- U2AF1 (U2 small nuclear RNA auxiliary factor 1): part of, IEA; IBA
- ZRSR2Y (zinc finger (CCCH type), RNA-binding motif and serine/arginine rich 2): part of, IEA
- SF1 (splicing factor 1): part of, IEA

Identifier: GO:0089701
Synonyms: U2 accessory factor; U2AF
Parent terms: is a nuclear protein-containing complex
